Gene list: G65092SV
Species: Homo sapiens
Database: Enrichr library GlyGen Glycosylated Proteins 2022
Set type: proteins carrying a glycan
Resource: https://www.glygen.org/

Genes (33):
- LAMP1 (lysosome associated membrane protein 1)
- TNC (tenascin C)
- CSN1S1 (casein alpha s1)
- DCN (decorin)
- MXRA5 (matrix remodeling associated 5)
- UMOD (uromodulin)
- COL6A2 (collagen type VI alpha 2 chain)
- ST3GAL1 (ST3 beta-galactoside alpha-2,3-sialyltransferase 1)
- BGN (biglycan)
- PSAP (prosaposin)
- SUMF2 (sulfatase modifying factor 2)
- LAMP2 (lysosome associated membrane protein 2)
- VIL1 (villin 1)
- OLFML3 (olfactomedin like 3)
- CLIP1 (CAP-Gly domain containing linker protein 1)
- LTF (lactotransferrin)
- SPARC (secreted protein acidic and cysteine rich)
- COL12A1 (collagen type XII alpha 1 chain)
- PLXNB2 (plexin B2)
- POSTN (periostin)
- FN1 (fibronectin 1)
- PLOD1 (procollagen-lysine,2-oxoglutarate 5-dioxygenase 1)
- HSPG2 (heparan sulfate proteoglycan 2)
- COL14A1 (collagen type XIV alpha 1 chain)
- CTSD (cathepsin D)
- CD59 (CD59 molecule (CD59 blood group))
- COL6A6 (collagen type VI alpha 6 chain)
- CTSC (cathepsin C)
- NID2 (nidogen 2)
- THBS2 (thrombospondin 2)
- MRC2 (mannose receptor C-type 2)
- THBS1 (thrombospondin 1)
- SERPINC1 (serpin family C member 1)
